fatty acid omega-oxidation
Gallus gallus, Gene Ontology annotations

A fatty acid oxidation process in which the methyl group at the end of the fatty acid molecule (the omega carbon) is first oxidized to a hydroxyl group, then to an oxo group, and finally to a carboxyl group. The long chain dicarboxylates derived from omega-oxidation then enter the beta-oxidation pathway for further degradation.

Identifier: GO:0010430
Parent terms: is a fatty acid oxidation
Aspect: biological process
Evidence codes: IEA electronic annotation

Genes annotated directly (1):
- CYP4V2 (cytochrome P450 family 4 subfamily V member 2): involved in, IEA
